GO term: positive regulation of germ cell proliferation
Species: Drosophila melanogaster
Database: Gene Ontology annotations
Description: Any process that activates or increases the frequency, rate or extent of germ cell proliferation.
Identifier: GO:1905938
Synonyms: up regulation of germ cell proliferation; up-regulation of germ cell proliferation; upregulation of germ cell proliferation
Parent terms: is a positive regulation of cell population proliferation; is a positive regulation of multicellular organismal process; is a regulation of germ cell proliferation
Regulates: positively regulates germ cell proliferation
Aspect: biological process
Evidence codes: IMP mutant phenotype

Genes annotated directly (1):
- Nup154 (Nucleoporin 154kD): involved in, IMP PMID:21696798
